ribonucleoprotein complex localization
Saccharomyces cerevisiae S288C, Gene Ontology annotations

Any process in which a ribonucleoprotein complex is transported to, or maintained in, a specific location within a cell.

Identifier: GO:0071166
Synonyms: cellular ribonucleoprotein complex localization; establishment and maintenance of ribonucleoprotein complex localization; ribonucleoprotein complex localisation; RNP localization
Parent terms: is a cellular localization
Aspect: biological process
Evidence codes: IMP mutant phenotype

Genes annotated directly (1):
- CDC13 (telomere-binding protein CDC13): involved in, IMP (happens during mitotic S phase; has input telomerase holoenzyme complex) PMID:25387524
